Organism: Mus musculus
Source: Gene Ontology annotations
Aspect: biological process
Evidence codes: ISO sequence orthology

Genes annotated directly (1):
- Gripap1 (GRIP1 associated protein 1): involved in, ISO

Further genes annotated to more specific terms (1):
- Fzd9 (frizzled class receptor 9)

GO term: negative regulation of receptor clustering
Any process that stops, prevents or reduces the frequency, rate or extent of receptor clustering.
Identifier: GO:1903910
Synonyms: down regulation of receptor clustering; down-regulation of receptor clustering; downregulation of receptor clustering
Parent terms: is a regulation of receptor clustering; is a negative regulation of protein localization to membrane
Regulates: negatively regulates receptor clustering
Child terms with annotated genes: negative regulation of skeletal muscle acetylcholine-gated channel clustering (1)
